Organism: Candida tropicalis MYA-3404
Source: Gene Ontology annotations
Aspect: molecular function
Evidence codes: IEA electronic annotation

Genes annotated directly (1):
- DUR1,2: enables, IEA

GO term: allophanate hydrolase activity
Catalysis of the reaction: H2O + 3 H+ + urea-1-carboxylate = 2 CO2 + 2 NH4.
Identifier: GO:0004039
Parent terms: is a hydrolase activity, acting on carbon-nitrogen (but not peptide) bonds, in linear amides
